Organism: Xenopus laevis
Source: Alliance of Genome Resources disease annotations
Evidence codes: IEA electronic annotation

Associated genes (3):
- npc2.L: implicated via orthology, IEA based on NPC2 (Hsa)
- npc2.S: implicated via orthology, IEA based on NPC2 (Hsa)
- smpd1.L (sphingomyelin phosphodiesterase 1 L homeolog): implicated via orthology, IEA based on SMPD1 (Hsa)

Further genes annotated to more specific terms (1):
- npc1.L (NPC intracellular cholesterol transporter 1 L homeolog)

Disease: Niemann-Pick disease
A sphingoliidosis characterized by the accumulation of the lipid sphingomyelin in lysosomes in cells.
Identifier: DOID:14504
Synonyms: lipoid histiocytosis; Niemann Pick diseases; sphingomyelinase deficiencies; sphingomyelinase deficiency; sphingomyelinase deficiency disease; sphingomyelin lipidosis
Parent terms: is a sphingolipidosis; is a non-Langerhans-cell histiocytosis
Child terms with annotated genes: Niemann-Pick disease type A (1); Niemann-Pick disease type B (1); Niemann-Pick disease type C1 (1); Niemann-Pick disease type C2 (2)
